# karyomegalic interstitial nephritis

Organism: Xenopus tropicalis
Source: Alliance of Genome Resources disease annotations
Evidence codes: IEA electronic annotation

An interstitial nephritis characterized by nephritis, interstitial fibrosis, and enlarged and atypical tubular epithelial cell nuclei that has material basis in homozygous or compound heterozygous mutation in the FAN1 gene on chromosome 15q13.3.

Associated genes (1):
- fan1 (FANCD2/FANCI-associated nuclease 1): implicated via orthology, IEA based on FAN1 (Hsa), Fan1 (Mmu)

Identifier: DOID:0060911
Synonyms: FAN1-RELATED CONDITION; KIN; KMIN
Parent terms: is a autosomal recessive disease; is a interstitial nephritis
